PMC9207509-DataSheet 1.docx-3-SIX4 SIX4
Homo sapiens, Enrichr library Rummagene transcription factors

Study: PMC9207509
Set type: gene sets mined from supplementary tables of open-access papers
Resource: https://rummagene.com/

Genes (149):
- SPRN (shadow of prion protein)
- SUDS3 (SIN3A corepressor complex component SDS3)
- SMUG1 (single-strand-selective monofunctional uracil-DNA glycosylase 1)
- SLC38A5 (solute carrier family 38 member 5)
- SMU1 (SMU1 DNA replication regulator and spliceosomal factor)
- SOAT1 (sterol O-acyltransferase 1)
- SUFU (SUFU negative regulator of hedgehog signaling)
- SLC25A39 (solute carrier family 25 member 39)
- SPRED3 (sprouty related EVH1 domain containing 3)
- SLC26A8 (solute carrier family 26 member 8)
- SLC9A1 (solute carrier family 9 member A1)
- SOCS3 (suppressor of cytokine signaling 3)
- SLC23A3 (solute carrier family 23 member 3)
- SORBS1 (sorbin and SH3 domain containing 1)
- ST3GAL2 (ST3 beta-galactoside alpha-2,3-sialyltransferase 2)
- SPAG16 (sperm associated antigen 16)
- SLC35A4 (solute carrier family 35 member A4)
- SNX14 (sorting nexin 14)
- SLC38A7 (solute carrier family 38 member 7)
- SLC27A4 (solute carrier family 27 member 4)
- STK16 (serine/threonine kinase 16)
- STK36 (serine/threonine kinase 36)
- SLC25A26 (solute carrier family 25 member 26)
- SP1 (Sp1 transcription factor)
- SLFN11 (schlafen family member 11)
- SPATA7 (spermatogenesis associated 7)
- SLC25A15 (solute carrier family 25 member 15)
- STK4 (serine/threonine kinase 4)
- SLC19A1 (solute carrier family 19 member 1)
- SLC30A6 (solute carrier family 30 member 6)
- SON (SON DNA and RNA binding protein)
- STYX (serine/threonine/tyrosine interacting protein)
- SPIN1 (spindlin 1)
- SNRPA1 (small nuclear ribonucleoprotein polypeptide A')
- SP8 (Sp8 transcription factor)
- SLC30A1 (solute carrier family 30 member 1)
- SSR3 (signal sequence receptor subunit 3)
- SMYD4 (SET and MYND domain containing 4)
- SPACA3 (sperm acrosome associated 3)
- SKAP2 (src kinase associated phosphoprotein 2)
- SLC35F1 (solute carrier family 35 member F1)
- SOCS4 (suppressor of cytokine signaling 4)
- SLC26A6 (solute carrier family 26 member 6)
- SUMF1 (sulfatase modifying factor 1)
- SLC30A7 (solute carrier family 30 member 7)
- SLC6A17 (solute carrier family 6 member 17)
- SLC38A10 (solute carrier family 38 member 10)
- SMAD1 (SMAD family member 1)
- SSTR1 (somatostatin receptor 1)
- SLC25A2 (solute carrier family 25 member 2)
- SLC9A9 (solute carrier family 9 member A9)
- STRADB (STE20 related adaptor beta)
- SNAP29 (synaptosome associated protein 29)
- SMAD9 (SMAD family member 9)
- SLFN13 (schlafen family member 13)
- SLC41A3 (solute carrier family 41 member 3)
- SLC46A1 (solute carrier family 46 member 1)
- SPEM1 (spermatid maturation 1)
- SPATA19 (spermatogenesis associated 19)
- SNRNP200 (small nuclear ribonucleoprotein U5 subunit 200)
- STK11 (serine/threonine kinase 11)
- SOCS6 (suppressor of cytokine signaling 6)
- SLCO3A1 (solute carrier organic anion transporter family member 3A1)
- SLC2A9 (solute carrier family 2 member 9)
- SLC35C1 (solute carrier family 35 member C1)
- SLC31A1 (solute carrier family 31 member 1)
- STX3 (syntaxin 3)
- STOX2 (storkhead box 2)
- MTREX (Mtr4 exosome RNA helicase)
- SLC35E1 (solute carrier family 35 member E1)
- SRXN1 (sulfiredoxin 1)
- SLC35A3 (solute carrier family 35 member A3)
- SNX22 (sorting nexin 22)
- SLC25A19 (solute carrier family 25 member 19)
- SLC25A36 (solute carrier family 25 member 36)
- SNIP1 (Smad nuclear interacting protein 1)
- SLC44A1 (solute carrier family 44 member 1)
- SLC29A4 (solute carrier family 29 member 4)
- STK10 (serine/threonine kinase 10)
- SLC40A1 (solute carrier family 40 member 1)
- STAMBPL1 (STAM binding protein like 1)
- SUB1 (SUB1 regulator of transcription)
- STX7 (syntaxin 7)
- SLC45A4 (solute carrier family 45 member 4)
- SLC38A11 (solute carrier family 38 member 11)
- SMARCE1 (SWI/SNF related BAF chromatin remodeling complex subunit E1)
- SPOP (speckle type BTB/POZ protein)
- SPNS1 (SPNS lysolipid transporter 1, lysophospholipid)
- SPRYD4 (SPRY domain containing 4)
- STRBP (spermatid perinuclear RNA binding protein)
- STX6 (syntaxin 6)
- SPART (spartin)
- SLC36A4 (solute carrier family 36 member 4)
- SLMAP (sarcolemma associated protein)
- SLC30A9 (solute carrier family 30 member 9)
- SLC15A4 (solute carrier family 15 member 4)
- STMN3 (stathmin 3)
- SLC1A2 (solute carrier family 1 member 2)
- SLC30A2 (solute carrier family 30 member 2)
- SMC6 (structural maintenance of chromosomes 6)
- SMNDC1 (survival motor neuron domain containing 1)
- SLC13A2 (solute carrier family 13 member 2)
- SLC38A9 (solute carrier family 38 member 9)
- SPATS2 (spermatogenesis associated serine rich 2)
- SLFN5 (schlafen family member 5)
- ITPRID2 (ITPR interacting domain containing 2)
- SNX3 (sorting nexin 3)
- STAC3 (SH3 and cysteine rich domain 3)
- STAB2 (stabilin 2)
- SLC45A1 (solute carrier family 45 member 1)
- SQSTM1 (sequestosome 1)
- STK11IP (serine/threonine kinase 11 interacting protein)
- SNX5 (sorting nexin 5)
- STRN (striatin)
- SSBP4 (single stranded DNA binding protein 4)
- SLC25A46 (solute carrier family 25 member 46)
- SLC39A13 (solute carrier family 39 member 13)
- SPAG9 (sperm associated antigen 9)
- SLC9A5 (solute carrier family 9 member A5)
- SNAPIN (SNAP associated protein)
- SP100 (SP100 nuclear body protein)
- SRGAP1 (SLIT-ROBO Rho GTPase activating protein 1)
- SNTN (sentan, cilia apical structure protein)
- SUCNR1 (succinate receptor 1)
- ST8SIA3 (ST8 alpha-N-acetyl-neuraminide alpha-2,8-sialyltransferase 3)
- SLC6A2 (solute carrier family 6 member 2)
- SSC4D (scavenger receptor cysteine rich family member with 4 domains)
- SLC22A5 (solute carrier family 22 member 5)
- SLC7A3 (solute carrier family 7 member 3)
- SRRD (SRR1 domain containing)
- SLC7A6OS (solute carrier family 7 member 6 opposite strand)
- SORL1 (sortilin related receptor 1)
- SULT1E1 (sulfotransferase family 1E member 1)
- SPAG7 (sperm associated antigen 7)
- SLAIN1 (SLAIN family member 1)
- SLC25A28 (solute carrier family 25 member 28)
- SPNS2 (SPNS lysolipid transporter 2, sphingosine-1-phosphate)
- SLC12A9 (solute carrier family 12 member 9)
- SRP68 (signal recognition particle 68)
- SLC19A3 (solute carrier family 19 member 3)
- STT3B (STT3 oligosaccharyltransferase complex catalytic subunit B)
- SPSB4 (splA/ryanodine receptor domain and SOCS box containing 4)
- SLAMF7 (SLAM family member 7)
- SLC35H1 (solute carrier family 35 member H1)
- SMURF2 (SMAD specific E3 ubiquitin protein ligase 2)
- SLC28A1 (solute carrier family 28 member 1)
- SNX16 (sorting nexin 16)
- SNX2 (sorting nexin 2)
- SNX12 (sorting nexin 12)
